GO term: mating projection base
Species: Aspergillus nidulans FGSC A4
Database: Gene Ontology annotations
Description: The region where the mating projection meets the bulk of the cell, in unicellular fungi exposed to mating pheromone.
Identifier: GO:0001400
Parent terms: is a cellular anatomical structure; part of mating projection
Aspect: cellular component
Evidence codes: IEA electronic annotation

Genes annotated directly (1):
- bimG: located in, IEA
